Organism: Mus musculus
Source: MSigDB 2026.2.Mm, GO molecular function

Members (10):
- Slc25a42 (solute carrier family 25, member 42)
- Entpd5 (ectonucleoside triphosphate diphosphohydrolase 5)
- Pgp (phosphoglycolate phosphatase)
- Entpd1 (ectonucleoside triphosphate diphosphohydrolase 1)
- Cant1 (calcium activated nucleotidase 1)
- Entpd8 (ectonucleoside triphosphate diphosphohydrolase 8)
- Adprm (ADP-ribose/CDP-alcohol diphosphatase, manganese dependent)
- Entpd3 (ectonucleoside triphosphate diphosphohydrolase 3)
- Entpd2 (ectonucleoside triphosphate diphosphohydrolase 2)
- Alpl (alkaline phosphatase, liver/bone/kidney)

Gene set: GOMF_ADP_PHOSPHATASE_ACTIVITY
ADP phosphatase activity
Exact source: GO:0043262
